Gene set: Decreased Cell Proliferation MP:0000352
Species: Mus musculus
Database: Enrichr library MGI Mammalian Phenotype Level 4 2024
Set type: genes associated with a phenotype
Resource: http://www.informatics.jax.org/

Genes (190):
A1cf, Aatf, Aebp1, Arb2a, Atf4, Atf6, Atm, Atmin, Barx1, Birc6, Bmi1, Bmpr1b, Bptf, Brca1, Brd2, Brip1, C1qbp, Ccnf, Cd34, Cd74, Cdc20, CDK11A, Cdkn1b, Cebpb, Cep135,
Cep55, Cert1, Chd7, Chek1, Cib1, Cops5, Coq7, Cspg4, Ctc1, Ctnnd1, Cul4b, Cux2, Cybb, Ddr2, Dennd1a, Dhps, Dnmt1, Dot1l, E2f3, Ecsit, Eif5a, Eloa, Emg1, Enpp2, Ercc1,
Eri1, Fblim1, Fen1, Fzr1, G3bp1, Gadd45gip1, Gclc, Gipc1, Glrx, Gmnn, Gnb1, Gnl3, Gnpnat1, Gpx1, H2ax, Hand1, Hells, Hipk2, Htt, Hus1, Igf2bp1, Rif1, Irs1, Itga11, Itgb1,
Jun, Kdm8, Kif14, Kif18a, Kitl, Klf6, Kmt2c, Ksr1, Lats2, Lig4, Lims1, Lmnb1, Ltb4r1, Mad2l2, Map2k5, Mcm10, Mcm4, Mdc1, Mdm2, Mdm4, Med31, Metap2, Mmp13, Morf4l1, Ncoa3,
Nrf1, Nkx2-5, Nkx3-2, Nlrp3, Nol3, Myc, Nrp2, Pa2g4, Pak1ip1, Pak4, Parg, Parp1, Pax1, Pax3, Paxip1, Pdcd1, Pds5b, Phf8, Pik3c3, Pik3ca, Plrg1, Pnkp, Polb, Pold1, Pot1a, Prdx1,
Prpf19, Psme3, Ptbp1, Pthlh, Ptp4a2, Ptpn11, Pttg1, Pura, Pxdn, Rab10, Rad50, Rad54l2, Raf1, Rapgef2, Rbx1, Rictor, Rnaseh2b, Rnf7, Rpa1, Sall4, Sbno1, Serpinb5, Sirt6, Six1, Slc20a1,
Slc26a2, Smad4, Smg1, Ssbp3, Stag1, Sumo2, Suz12, Tasp1, Tert, Tgif1, Tiam1, Tjp2, Tnrc6a, Topbp1, TP63, Tpt1, Traip, Trp53, Trp53bp1, Tsg101, Tubgcp4, Txnrd1, Ubc, Ubr5, Utf1,
Vhl, Wdhd1, Wdr62, Wnt6, Xbp1, Rad51, Xrcc6, Yy1, Zbtb17, Zbtb7c, Zc3h4, Zcchc8, Zfp36l1, Zmiz1
